Kr-h1 (Kruppel homolog 1)
Drosophila melanogaster, TFLink, small-scale evidence

Targets (1):
- spok (spookier): electrophoretic mobility shift assay [REDfly]; PMID 29567866, 20965965
